Transcription factor: PROX1 (prospero homeobox 1)
Species: Homo sapiens
Database: ChEA3, GTEx co-expression library
Content: the 300 genes whose expression follows the factor's most closely across GTEx samples

Co-expressed genes (300):
F11, MAT1A, ITIH1, VTN, ANGPTL3, F9, PLGLA, C8A, TFR2, A1CF, PROC, C6, F7, CFHR2, GCKR, ABCC6, ASGR1, A1BG, CYP8B1, SERPINF2, AGXT, SLC27A5, KLKB1, ACADSB, KNG1,
ALDH8A1, MASP2, HABP2, SLC22A9, APCS, C5, SERPINC1, C8B, CPB2, PAH, APOH, MST1, SLC2A2, F2, PON3, SLC38A3, PON1, TLCD4, ABCG8, C3P1, APOA2, EHHADH, SLC38A4, SLC22A1, F12,
HAO1, APOC4, CA5A, ABCB4, CYP2E1, SARDH, SERPIND1, RDH16, C8G, SMLR1, HSD17B6, PLG, TTPA, SERPINA6, SPRYD4, PIPOX, AFM, AMBP, ITIH2, THPO, ABCG5, HPN, NR1I3, CPN2, ASGR2,
CFHR4, HISLA, HPX, LINC01018, ITIH4, DPYS, TDO2, SAA4, C4BPB, GCGR, SLC17A2, AHSG, ORM2, AKR1C4, MBL2, CYP2C9, CPS1, F13B, CFI, SLCO1B1, SLC13A5, HRG, DMGDH, SLC22A25, SLC25A47,
APOC1, AMDHD1, APOC2, LINC02499, SERPINA10, LINC02027, NAT2, HGFAC, AFMID, LINC02428, C9, NADK2, ADH6, ANG, ABCC6P1, APOA5, GBP7, APOM, ACSM5, ACOT12, LIPC, COLEC10, SCP2, CYP2D6, DECR2,
HPD, PLGLB2, SLC22A7, TMPRSS6, SLCO1B3, IGFALS, INHBC, GRB14, APOC3, LINC02037, GJB1, CFHR3, TTR, ADRA1A, DBH-AS1, BAAT, ACSM2B, ALB, FAM99B, UGT2B4, FMO3, GC, GYS2, GLTPD2, SLC28A1,
ACSM2A, LINC01831, XYLB, SERPINA7, NPC1L1, FYB2, TM4SF4, ZNF684, EXOC3L4, HMGCL, DHTKD1, ADH1A, UPB1, DHODH, PAQR9-AS1, CYP2C8, LPA, SERPINA11, CYP4F2, PLA2G12B, EVA1A, APOF, GLYATL1, ADH4, SLC27A2,
CLDN14, KDM8, CFHR1, MTARC2, AKR1D1, CFHR5, ATF5, LINC01558, ABCC2, LECT2, RIDA, SPP2, SLC10A1, ACAA1, HPR, HGD, FTCD, LEAP2, UROC1, PGLYRP2, DNAJC22, HAO2, NSUN6, PROZ, GLYCTK,
LINC00574, RTP3, CYP4A22, TTC36, ACOX2, ITIH3, KMO, OTC, CYP4A11, MIP, LINC02362, AGMO, NR1H4, CYP2D7, C4BPA, GOLT1A, SEC16B, CYP4V2, USH2A, TMEM176A, SLC30A10, INHBE, HNF4A-AS1, ORM1, SEPHS2,
UGT2B10, G6PC1, GAS2, LPAL2, SLC25A13, APOA1, GRHPR, FUOM, AZGP1P1, CBR4, TAT, DCXR, HP, HAAO, HPN-AS1, LINC02484, FGL1, MLXIPL, RBP4, HSD11B1, ACMSD, CYP27A1, BHMT2, CES5A, KHK,
STEAP3, HULC, TMEM220, FETUB, CYP4F11, GGCX, RIPPLY1, ARID3C, SERPINA4, CYP4F3, APOC1P1, SLCO1B7, NAGS, MMACHC, TMEM82, CYP2A6, NR0B2, HOGA1, PANK1, COLEC11, IGSF23, PKLR, C2, CP, SLC22A10,
TMEM176B, SEC14L4, DMRTA1, AFP, PCBD1, AIG1, ABCB11, NUGGC, LINC00870, TMEM220-AS1, ASL, LINC01554, UGT2B15, APOB, LINC01370, DEPDC7, GLS2, CFB, ADAMTS13, LBX2, QPRT, HNF1A, THNSL1, SLC26A1, ECHDC2
